Disease: Heel toe gait
Species: Homo sapiens
Database: DisGeNET, all sources
UMLS: C0231779
Class: Sign or Symptom

Score below 0.1, mostly text-mined (7):
ADCY10, ZFPM2-AS1, PAFAH1B1, YWHAE, SF3B1, TET2, ASXL1
